Organism: Xenopus laevis
Source: Gene Ontology annotations
Aspect: molecular function
Evidence codes: IEA electronic annotation

Genes annotated directly (1):
- ufl1.L: enables, IEA

GO term: UFM1 ligase activity
Catalysis of the transfer of UFM1 to a substrate protein via the reaction X-UFM1 + S = X + S-UFM1, where X is either an E2 or E3 enzyme, the X-UFM1 linkage is a thioester bond, and the S-UFM1 linkage is an isopeptide bond between the C-terminal amino acid of UFM1 and the epsilon-amino group of lysine residues in the substrate.
Identifier: GO:0061666
Parent terms: is a ubiquitin-like protein ligase activity; is a UFM1 transferase activity
